Phenotype: decreased L-aminoadipate-semialdehyde dehydrogenase activity
Species: Schizosaccharomyces pombe
Database: PomBase single-locus phenotype annotations
Description: A molecular function phenotype in which the observed rate of L-aminoadipate-semialdehyde dehydrogenase activity is decreased.
Identifier: FYPO:0002725
Synonyms: decreased alpha-aminoadipate reductase activity; reduced alpha-aminoadipate reductase activity; reduced L-aminoadipate-semialdehyde dehydrogenase activity
Parent terms: is a abnormal L-aminoadipate-semialdehyde dehydrogenase activity

Genes whose perturbation gives this phenotype (2):
- lys1 (aminoadipate-semialdehyde dehydrogenase): lys1-G914A (amino_acid_mutation, Not assayed or wild type, Enzyme assay data) PMID:15546125; lys1-131 (unknown, Not assayed or wild type, Enzyme assay data) PMID:3142867; lys1-H915Q (amino_acid_mutation, Not assayed or wild type, Enzyme assay data) PMID:15546125
- lys7 (alpha-aminoadipate reductase phosphopantetheinyl transferase Lys7): lys7-2 (unknown, Not assayed or wild type, Enzyme assay data) PMID:3142867; lys7-S98T (amino_acid_mutation, Not assayed or wild type, Enzyme assay data) PMID:15546125; lys7-H99R (amino_acid_mutation, Not assayed or wild type, Enzyme assay data) PMID:15546125; 2 more
